LINC02561
Homo sapiens, Enrichr library lncHUB lncRNA Co-Expression

Set type: genes whose expression correlates most with the named gene across public RNA-seq samples
Resource: https://amp.pharm.mssm.edu/lnchub/

Genes (100):
- PIGX (phosphatidylinositol glycan anchor biosynthesis class X)
- MAFG (MAF bZIP transcription factor G)
- TFRC (transferrin receptor)
- ABCC5 (ATP binding cassette subfamily C member 5)
- PSMD11 (proteasome 26S subunit, non-ATPase 11)
- EIF4G1 (eukaryotic translation initiation factor 4 gamma 1)
- IKBKG (inhibitor of nuclear factor kappa B kinase regulatory subunit gamma)
- CHAC2 (ChaC glutathione specific gamma-glutamylcyclotransferase 2)
- WNT5A (Wnt family member 5A)
- GCLM (glutamate-cysteine ligase modifier subunit)
- SLC35G1 (solute carrier family 35 member G1)
- CREG1 (cellular repressor of E1A stimulated genes 1)
- PKP1 (plakophilin 1)
- TRIM16L (tripartite motif containing 16 like (pseudogene))
- TBCCD1 (TBCC domain containing 1)
- RFC4 (replication factor C subunit 4)
- TP63 (tumor protein p63)
- NAA20 (N-alpha-acetyltransferase 20, NatB catalytic subunit)
- ALG3 (ALG3 alpha-1,3- mannosyltransferase)
- GSR (glutathione-disulfide reductase)
- CLDN20 (claudin 20)
- PCYT1A (phosphate cytidylyltransferase 1A, choline)
- ATP1B3 (ATPase Na+/K+ transporting subunit beta 3)
- GPX2 (glutathione peroxidase 2)
- TMTC3 (transmembrane O-mannosyltransferase targeting cadherins 3)
- RBM19 (RNA binding motif protein 19)
- CABYR (calcium binding tyrosine phosphorylation regulated)
- ARTN (artemin)
- AKR1C1 (aldo-keto reductase family 1 member C1)
- HTATIP2 (HIV-1 Tat interactive protein 2)
- PTHLH (parathyroid hormone like hormone)
- TXN (thioredoxin)
- GPC1 (glypican 1)
- ACAP2 (ArfGAP with coiled-coil, ankyrin repeat and PH domains 2)
- TALDO1 (transaldolase 1)
- ABCC1 (ATP binding cassette subfamily C member 1 (ABCC1 blood group))
- MPP3 (MAGUK p55 scaffold protein 3)
- ZNF746 (zinc finger protein 746)
- PDCD10 (programmed cell death 10)
- FXR1 (FMR1 autosomal homolog 1)
- PANX2 (pannexin 2)
- SCN9A (sodium voltage-gated channel alpha subunit 9)
- ACTR3 (actin related protein 3)
- ABCB6 (ATP binding cassette subfamily B member 6 (LAN blood group))
- LSG1 (large 60S subunit nuclear export GTPase 1)
- BICD2 (BICD cargo adaptor 2)
- NFE2L2 (NFE2 like bZIP transcription factor 2)
- ME1 (malic enzyme 1)
- PSMD2 (proteasome 26S subunit ubiquitin receptor, non-ATPase 2)
- GCLC (glutamate-cysteine ligase catalytic subunit)
- AKR1C2 (aldo-keto reductase family 1 member C2)
- TRIM16 (tripartite motif containing 16)
- PNO1 (partner of NOB1 homolog)
- AKR1B10 (aldo-keto reductase family 1 member B10)
- YEATS2 (YEATS domain containing 2)
- RIT1 (Ras like without CAAX 1)
- ACTL6A (actin like 6A)
- NAMPT (nicotinamide phosphoribosyltransferase)
- TMEM116 (transmembrane protein 116)
- ACKR3 (atypical chemokine receptor 3)
- SOST (sclerostin)
- CEP20 (centrosomal protein 20)
- PTGR1 (prostaglandin reductase 1)
- COA6 (cytochrome c oxidase assembly factor 6)
- CYP4F3 (cytochrome P450 family 4 subfamily F member 3)
- SRXN1 (sulfiredoxin 1)
- CCDC190 (coiled-coil domain containing 190)
- SLC7A11 (solute carrier family 7 member 11)
- PARL (presenilin associated rhomboid like)
- DHX36 (DEAH-box helicase 36)
- ALDH3A1 (aldehyde dehydrogenase 3 family member A1)
- RNF168 (ring finger protein 168)
- C4orf17 (chromosome 4 open reading frame 17)
- SPAST (spastin)
- ADH7 (alcohol dehydrogenase 7 (class IV), mu or sigma polypeptide)
- CES1 (carboxylesterase 1)
- NSUN3 (NOP2/Sun RNA methyltransferase 3)
- ZNF639 (zinc finger protein 639)
- DCUN1D1 (defective in cullin neddylation 1 domain containing 1)
- ADAM23 (ADAM metallopeptidase domain 23)
- SELENOI (selenoprotein I)
- ATP11B (ATPase phospholipid transporting 11B (putative))
- RNF217 (ring finger protein 217)
- GLI2 (GLI family zinc finger 2)
- FBXO27 (F-box protein 27)
- DVL3 (dishevelled segment polarity protein 3)
- LRP12 (LDL receptor related protein 12)
- OSGIN1 (oxidative stress induced growth inhibitor 1)
- ADAM17 (ADAM metallopeptidase domain 17)
- G6PD (glucose-6-phosphate dehydrogenase)
- CDK5RAP2 (CDK5 regulatory subunit associated protein 2)
- ZNF280C (zinc finger protein 280C)
- CYP4F11 (cytochrome P450 family 4 subfamily F member 11)
- PRDX1 (peroxiredoxin 1)
- PGD (phosphogluconate dehydrogenase)
- ABCA13 (ATP binding cassette subfamily A member 13)
- PTDSS1 (phosphatidylserine synthase 1)
- TXNRD1 (thioredoxin reductase 1)
- AKR1C3 (aldo-keto reductase family 1 member C3)
- FTL (ferritin light chain)
